Gene set: iPS DF6.9
Species: Homo sapiens
Database: Enrichr library Tissue Protein Expression from ProteomicsDB
Set type: proteins with high abundance in a cell line or tissue by mass spectrometry
Resource: https://www.proteomicsdb.org/

Genes (301):
MUTYH, ATG4D, LDB2, SINHCAF, PRICKLE3, KY, PRDM14, SALL1, TNFRSF10B, SOX3, MED13L, ONECUT3, SLC25A45, ZBED5, ASB3, GABRR1, SACK1F, RHPN1, ZBTB26, ZNF8, DLEU7, IFIT1B, HNRNPA1L2, RADIL, KLHL9,
OR4D1, ZBTB34, EDA2R, ZSWIM3, NUS1, TSPOAP1, OSBPL6, SCHIP1, TNFRSF12A, JAZF1, ZNF649, BEX3, ZNF239, GRPR, IPPK, PIGM, MCOLN1, OR10A7, PGBD3, TMEM44, ZIC5, CHRNB3, POMT2, SLC71A1, OR56B4,
SLC16A5, FOXH1, RNFT2, ZFP41, CXorf66, GAS2L3, ZNF415, ORAI3, FAM222B, ZNF12, GDF3, RGS21, MED7, ZNF724, STMN3, NKX2-8, ZNF385B, RMI2, FGF6, DBF4, TMC3, RETREG1, HIC2, TRPM6, SLC35A5,
SP6, RASSF3, RAB15, RNASEH1, H2BW2, DRGX, HTR3D, C2CD4C, WASHC2A, FOXC2, SCN4B, IL17F, RAB6C, ZC3H3, CHST4, OTP, PPM1D, ELAVL2, VASH2, TRIM64C, SOX12, ANKRD30BL, NACC2, AR, ZXDB,
GJD4, PLEKHA8, ACVR2B, ARHGEF33, NODAL, APOBEC4, RAD21L1, LNX1, LRRC4, CRIPTO, SNN, LYSMD4, STAC, SH2B3, DBF4B, TUB, FBRS, AWAT2, RHBG, ZNF334, HSP90AA5P, SPMIP5, GABRB3, SNURF, ZC3H12A,
LRRTM4, PKDCC, ZNF57, BORA, IER5, MID1IP1, TFDP2, ELAVL4, KLHL17, PARD6A, MDM4, RPS6KA6, ZNF580, TEAD4, SH3GL3, E2F7, USP6, LTO1, TMEM132B, FBXO46, STYXL1, BIRC3, ZNF514, USP27X, SKA1,
MGRN1, TMEM212, ZNF697, ZBED4, C4orf17, NLRP9, GCM1, ARHGEF4, CENPK, RBAK, ZNF175, ZC3H10, ADCY6, ZSCAN10, SLCO4A1, FLVCR2, ZNF286A, ZNF792, CCKBR, KLHL26, ZNF691, ZNF28, ING2, OCLM, CHRD,
NAP1L3, YY1AP1, HDAC11, POU3F1, ZNF90, FOXM1, ZNF729, RNF19A, UTP14C, PTGDR2, ALKBH3, NXPH3, USP37, RNF125, MDGA1, GJC1, WDR83, ARHGAP42, RC3H1, LGI3, OR10G3, KL, SLITRK2, TENT4A, SLC30A8,
CLMB, PCARE, ZIC3, UBE3D, E2F6, STOX2, DEAF1, ZNF660, SEMA6B, ZNF560, ENTREP2, ZNF287, IL22RA1, GRM2, OTUD7A, ZRANB3, GKAP1, POTEA, ADCY2, PRR5, KCTD8, FSIP1, CALCA, TAF11, RARA,
OTUD6A, PSRC1, ZNF781, CBLC, ZNF586, ABCA15P, CPA6, FBXL19, EXD1, SNRK, AGGF1, IFT43, NPY1R, S1PR3, NET1, ZNF852, POLR3H, APBA3, PDZD4, ZFHX2, ENTREP3, CEP192, DONSON, FAM174B, ANKHD1,
CLEC4F, TOP6BL, ZNF589, KDM4A, SAMD3, SKP2, ENTREP1, ZNF628, PTPDC1, ZBTB41, MICB, SKA2, HTR1A, OTOP2, CCK, GMNN, ZNF205, KIAA0232, SHB, TPD52L3, PRR9, STK32C, IFT38, ZIC2, PLIN5,
ARPP21, IL18RAP, TMEM74B, CDC6, SLC52A1, FGF13, EZHIP, DYNC2LI1, SRSF12, ZP3, PDP2, TNIP1, USP51, CDY2A, ASNSD1, ZNF491, ZNF711, MATCAP1, PNMT, DRC11, ZNF18, UCP1, GLTPD2, ZNF846, DMRT2,
ZBTB6
